Set: cerebellar nuclei of CbV
Species: Mus musculus
Database: Enrichr library Allen Brain Atlas
Set type: genes expressed above or below the brain average in a brain structure
Resource: http://www.brain-map.org/

Up-regulated or higher (301):
Usp50, Sec31b, Slc26a11, Guca1a, Fzd4, Cdcp1, Cdh15, Dnajc3, Slc22a4, Yipf2, Slc31a1, Kl, Bcas1, Pde12, Wnt3, Acadsb, Pbx1, Lhfpl3, Sgms2, Nedd1, Stk24, Vgll1, Chd7, Aldh2, Guca2b,
Ccr2, Agtr2, PTPN20B, Chlsn, Lypd4, Etfb, Higd1b, Corin, Acaa2, Ccdc116, Klk4, Stra6, Hsd11b2, Slc25a15, Ace, Cd9, Mycbp, C21ORF62, Gdf10, Cyth3, Col18a1, Commd2, Ephx1, Lgals3bp, Riiad1,
Foxf1, Pygl, Neurod1, Cltrn, Pcsk6, C1ORF115, Lmln, Ccl11, Eif4e2, Slc24a5, Hnf4g, Casp6, Elovl7, Prdm16, Btg1, Rbp1, Cldn2, Slc1a6, Esrrg, C16ORF54, Lvrn, Tmem225, Cd69, Casq2, G2e3,
Mettl15, Taf5, Phex, Tspan12, Cep295nl, Pon2, ZNF384, Col8a1, Asb7, Efs, Ttc21a, Sorbs3, Arhgap5, Gtpbp8, CLCA4, Ogg1, Ms4a8a, Cep68, Chtf18, Ltbp2, Krt16, Pcolce, Shkbp1, Osm, Fcgbp,
Gli2, Nid1, S100a4, Ccdc34, Cdh3, Tatdn3, Ppm1n, Shmt2, Terf2, Prlr, Zfp326, Lrat, Hoxc9, Pdzd7, Cbln1, Mocos, Nrl, Has1, Neurog2, Ezr, Hspg2, Flt1, Lhx1, Mpeg1, Pltp,
Lrrc26, Epha2, Il16, Ptpn13, Slc25a13, Sil1, Olfm4, Ugt2a2, Il7r, Aktip, Or4k1, Fastkd2, Ccr7, Or1l8, Igsf6, C9ORF116, S100a9, Ptprcap, Appl2, Miga1, Rlim, Cyp7a1, Pabir2, Slc10a1, Pilrb1,
Pik3c2g, Pax7, Ggh, Ca12, Folr1, Qrsl1, Chst3, Tmem237, Rdh5, Lipt2, Zkscan14, Clic3, Crybg2, Fam107b, Mapk1ip1l, Pcgf5, C1ORF158, C1ORF177, Vegfd, Kcnj1, Esrrb, Ptpra, Nudt7, Tysnd1, Dbx1,
Trpv4, Mto1, Wwtr1, Dap, Pof1b, Zfp142, Ocel1, En2, Plekhg2, Tceal7, Pcdhb5, Pard6a, Dydc1, Lrp8, Patl1, Spata4, Tcf15, Ing3, Itgb2, Snx4, Ckmt2, Rnh1, Slf1, Itgax, Fbxo24,
Ccdc38, Odf1, Sp1, Wdpcp, Kirrel1, Gpr65, Ddx52, Sema3b, Tph1, Rnf128, Serpina9, Irf6, Vwce, Slc16a2, Spatc1, Nexn, Gng13, Timp4, Mill2, F13a1, Slc30a5, Stk36, Rrm2, Cpt1a, Chn2,
Spag6, Cc2d1b, LOC100507656, Dytn, Ftmt, S100a1, Lmx1a, Dact1, Fbxl13, Hbegf, Tbc1d12, Serpina11, Sucnr1, Pcp2, Cbln3, Slc4a5, Zscan10, Cpxcr1, Msx1, Prap1, Sycp2, Or6s1, Pgm5, Lcp2, Slc16a9,
Prkg2, Fgf20, Ak4, Mavs, Nup214, Gabrp, Selenbp1, Trim72, Als2, C2ORF40, OR7A17, Pjvk, Ctsc, Dhrs13, Tssk2, ERVFRD-1, Fam117a, Foxr1, OR3A3, Cldn1, Cd63, Glb1l3, Slc6a19, Cyth2, Lpxn,
Sostdc1, Plxdc1, Large2, Sox11, Rnase11, Pbxip1, Tmem72, Pla2r1, Rcor2, Stk17b, Taar9, C16ORF78, Mmp24, Slc39a12, Dipk1c, Lrrc3c, F5, Zfp36l2, Smc1a, Pcdhgb2, Ube2r2, Pank2, Dio1, Col8a2, Uaca,
Mxra8

Down-regulated or lower (300):
Pex12, Gnb2, Tmem175, Pqbp1, Dlx6, Fbxo45, Washc1, Dcaf7, Rps23, Jund, Fmo1, Atp11b, Dcaf12l2, Rcc1, Atp8a1, Ddhd1, Fkbp6, Pou2f2, Cdh23, Sugp2, Eipr1, Lbx1, Gap43, Ddx39b, Fancl,
Gbp7, Klhl5, Usp11, Cnot10, Csnk1e, Cdc42ep2, Fbxo10, Dhcr7, Shmt1, Lancl2, L1cam, Nme3, Cmas, Tub, Rpl8, Dhx30, Lratd1, Nadsyn1, Zbtb8b, Pdlim7, Mapt, Abhd14b, Gng2, Frat1, Sdha,
Nlgn3, Add1, Cd1d1, Lipc, Enox1, Trim63, Fbp2, Crtac1, Rnpc3, Bdnf, Mybbp1a, Prkar2b, Lsm6, Ptpn5, Arhgdia, Il10rb, Nedd8, Tro, Ascl2, Gabrb3, Mettl8, Rab17, Llgl2, Gpr17, Rsph4a,
Aimp2, Cd86, Pde1a, LOC728392, Arhgef1, Snx11, Map2k4, Tspyl1, Arhgap19, Cwc15, Cryl1, Sart3, Utp15, Arfip2, N4bp2l1, Pnoc, Ppp1r16a, Ly6h, Lrrc45, Shisa9, Psme1, Ssh3, Phf23, Cbln2, Evl,
Tspan10, B3galnt1, Uqcrc1, C10ORF54, Zdbf2, Htr1a, Eddm3b, Sds, Pcdha10, Ndn, Cd163, Pfdn2, Eef1g, Pacs1, Scoc, Il34, Gtf3c5, Gsto2, Proc, Bex1, Smurf1, Smtn, Prkar1b, Pcdhga12, Adgrl3,
Nop56, Anks4b, Sltm, Ripply3, Nol3, Senp7, Cdk5, Sec63, Arhgap4, Lgals12, Hap1, Hbs1l, AW554918, Slc8a1, Ogfod1, Six3, Ccdc28a, Sergef, Vti1b, Cpne6, Mfap2, Chrna2, Scgb3a2, Rpl6, Aurka,
P2ry12, S100a10, Bcl2l2, Ube2h, Casd1, Drc4, Nudt16, Scn3b, Tomm6, Lypd1, Epm2aip1, Trpm6, Muc15, Erp29, Kansl1, B4galt3, Lrrc42, Vip, Cib2, Polr3f, Prdm9, Ap2a2, Gnpat, Pth2r, G3bp2,
Parvg, Brms1l, Arf6, Dcxr, Xpo1, Grin2b, Kdm4b, Gpr85, Col22a1, Uhrf1, Rhbdd2, Tubg2, Celsr3, Rps19, Plpp2, Slc15a2, Hs6st3, Mboat7, Adgrl2, P3h3, S100pbp, Il18bp, Vash1, Ltf, Eif3c,
Hnrnpd, C10ORF35, Dpf1, Chmp4c, Ucma, Kcnj2, Syngr3, Rpl5, SERPINA1, Cntnap2, Prnp, Zfp42, Psmb8, H2az1, Pcyox1, Epcam, Gabarapl1, Rps7, Cadm1, Rpl11, Psmd3, Bnc1, Kcnt2, Camk1d, Rps21,
Kras, Sfxn2, Dusp26, Etnk1, Ppef2, ZNF334, Erc2, Necab2, Exosc2, Itga11, Kcnb1, Smpd3, C21ORF59, Trib3, Plscr1, Eif3m, Smc5, Ppm1m, Smpd4, Arf3, Gabrb1, Psmb5, Stk32c, Ciao3, Mkln1,
Pak3, C5ORF45, Rasgrp2, Eef1b2, Snrpa1, Pfkl, Gabbr2, Metap2, Brd8, Rp9, Cdh13, Senp3, Cav3, Asxl3, Slc35a1, Lingo1, Sh3gl3, Wdr1, Astn1, Snrnp70, Lmbrd1, Pcdh1, Hspb7, Pcdha11, Pcdha7,
Stmn1, Ptprn, Npy1r, Fblim1, Grhl1, Pam, Exosc7, C5ORF30, Col25a1, Yipf4, Mbl2, Bnip2, Rxfp3, Cd5, Comt, Nucb2, Arr3, Chst1, Entpd1, Lmo1, Mgat1, Ifnar1, Fermt1, Marcksl1, Ect2
